Organism: Gallus gallus
Source: Gene Ontology annotations
Aspect: cellular component
Evidence codes: IEA electronic annotation

Genes annotated directly: is active in, IEA (4):
JUP CAPN1 SERPINB5 HSPB1

Genes annotated directly: located in, IEA (4):
- PPL (periplakin)
- KAZN (kazrin, periplakin interacting protein)
- DSP (desmoplakin)
- CSTA (cystatin A)

Genes annotated directly: is active in, IEA | located in, IEA (4):
PKP3, ANXA1, EVPL, PKP1

GO term: cornified envelope
A type of plasma membrane that has been modified through addition of distinct intracellular and extracellular components, including ceramide, found in cornifying epithelial cells (corneocytes).
Identifier: GO:0001533
Parent terms: is a plasma membrane
